Organism: Homo sapiens
Source: Enrichr library DepMap WG CRISPR Screens Broad CellLines 2019
Set type: genes whose CRISPR knockout reduces the fitness of a cancer cell line
Resource: https://depmap.org/

Genes (359):
H2AC18 TNS3 CYP27B1 WDR83OS PARN BRIP1 COG6 ANKRD11 ARF3 ADAT3 MRPL24 CBLN1 KRT79 FLII ZFTRAF1 STXBP3 PTMA ISYNA1 CSDE1 YWHAZ STX4 SMARCA4 TMEM121B PSPC1 LIG3
H2BC18 DLST SNRPB2 TEAD3 JHY VPS39 OTX1 KRT17 FABP5 LSM10 GPR179 FANCI CDK4 MTHFD1 CYB5R4 PRAMEF17 BTF3 ABCB10 CYP4F11 SLC39A10 NIPBL FANCD2 SUCO IGSF3 H2BC15
LIMS1 RPP25L ERBB2 MUC20 PSG8 TIPRL DNAJB11 GTPBP10 DDA1 OGDH DPPA2 SNAP29 TRIT1 GPHRA COQ5 ALDOC UNC119 PROCA1 EPC2 LCE1E AAAS PCED1B RFC1 TMEM242 SLC7A1
MSL1 MRM2 ATP6V0E1 DDN TSC22D2 UCHL5 MED23 FOXM1 ZC3H11A OGFOD1 ARHGAP9 TP63 GADD45GIP1 ZDHHC8 WARS2 SLC4A5 DNM1 ACTR3 DERL2 RPIA KRTAP4-7 UQCC1 NUFIP1 VPS16 USP17L5
SOX9 THEM5 TAF6L FEM1A MCM9 PRODH2 TMT1A BRD1 PTDSS1 ATP6V0D1 BRD2 IDH3A CUL7 UBE2T EXOC2 PAICS KIF15 MINDY2 WWTR1 FTH1 RMND5A FECH TADA1 RNH1 MRGPRX1
RNASEH2A C2orf68 ARHGEF7 KRAS NOS2 PXN KLF5 CCNC H3-3B NSMCE4A CIZ1 MAPKAP1 CLK2 CCDC78 CPAMD8 ATP5PF ILK BRAP ERCC1 WDR86 SMR3B PIK3CA LTB4R2 DDX28 PRPF39
TMEM240 BAZ1B AMY2A GOLGA6L6 SYNCRIP RHOA SMARCA5 SP1 MRPS2 REEP1 SOX10 HNRNPA0 ADNP SPAG5 EIF5AL1 MRPL22 RAB10 MYO18A UTP6 DDX19B MRPL23 RAB4A COX19 EGLN2 ALG12
SPICE1 CCDC144NL MAP2K7 DDX39B FOXK1 DCPS SLC25A18 SLC3A2 HNRNPA1L2 EPC1 E2F3 TAPT1 LCMT1 SIVA1 HK2 PEX26 KCTD10 ZNF74 SHLD1 MAFK UBE2O LCN10 ATIC PFAS ZNF532
SEC23B LIN54 HAX1 ZBTB7A NGDN HSPA13 DHX29 OR4N2 CARS2 ZFAND5 STAMBP AIFM3 RXRA SLC33A1 KRTAP10-1 PDE12 CNEP1R1 RARG GRHL2 RHEB MTERF4 NDUFAF7 TVP23C ABT1 DGCR8
CTU1 ATP5F1A TRUB2 THAP7 KRTAP19-8 TAF5L FBXW11 RPL22L1 PSAT1 MTG1 FGFR1OP2 CS SMG8 RPUSD4 KRTAP4-3 ATP5PB NDUFB3 SSR2 ERBB3 DGCR6 FOXN1 LZTR1 FAM120A2P CDC25B OST4
TRIM49C TREML2 H4C12 UAP1 TIMM17A NUP37 ADAR C19orf38 TMEM97 OR8A1 MGAT1 GART AP3B1 TFAP4 KLF7 GOLGA6B GSC2 MEX3A EFR3A GGT1 UBA6 COMT ZNF24 KRTAP5-9 GOLGA6L10
NAA40 ZPBP2 PAXIP1 JUNB CEACAM6 PRP4K GTSE1 DGCR6L CAPRIN1 VPS26A RHPN1 NSUN4 ZNF629 KRTAP10-9 PCNX3 ASPSCR1 SREBF1 TFAP2C SLC71A1 ERCC4 MRPL37 CTDNEP1 H2BC21 ZNF133 ZNF696
PARL C8orf33 MIB1 FIS1 LRRC3C USP17L12 MOK COQ7 FOXL2 BIRC6 XRCC1 NPM3 MT2A H2BC3 C22orf39 CEP68 SSH1 LINC02875 PAGR1 MCM8 CYFIP1 GTF3C3 PI4KB PTCD1 CALCB
SLC25A48 TGFBR1 RANBP1 ECT2L YME1L1 WDR83 RAC3 OR2A1 PPARG PABIR1 REXO2 TPM4 ABHD17A RFWD3 DCAF15 SEMA5B LIN37 SUPT20H FAAP100 ACLY NSD1 TENT4B SCARB1 SLC2A1 NDUFB7
POLG MED16 FBXO28 DNAJA1 MED24 OPA1 TBC1D3F CLPS MRM3

Gene list: KYSE-410
